cell surface receptor protein tyrosine kinase signaling pathway
Danio rerio, Gene Ontology annotations

The series of molecular signals initiated by an extracellular ligand binding to a receptor on the surface of the target cell where the receptor possesses tyrosine kinase activity, and ending with the regulation of a downstream cellular process, e.g. transcription.

Identifier: GO:0007169
Synonyms: transmembrane receptor protein tyrosine kinase signalling pathway
Parent terms: is a enzyme-linked receptor protein signaling pathway
Child terms with annotated genes: insulin receptor signaling pathway (19); fibroblast growth factor receptor signaling pathway (22); brain-derived neurotrophic factor receptor signaling pathway (1); glial cell-derived neurotrophic factor receptor signaling pathway (7); collagen-activated tyrosine kinase receptor signaling pathway (4); vascular endothelial growth factor signaling pathway (7); Kit signaling pathway (2); ERBB signaling pathway (17); platelet-derived growth factor receptor signaling pathway (6); insulin-like growth factor receptor signaling pathway (10); vascular endothelial growth factor receptor signaling pathway (6); neurotrophin TRK receptor signaling pathway (1); hepatocyte growth factor receptor signaling pathway (1); ephrin receptor signaling pathway (29); growth hormone receptor signaling pathway (4)
Aspect: biological process
Evidence codes: IBA biological aspect of ancestor; IEA electronic annotation

Genes annotated directly (1):
- bcar1 (BCAR1 scaffold protein, Cas family member): involved in, IBA; IEA

Genes annotated directly: involved in, IEA (32):
- mst1rb (macrophage stimulating 1 receptor b)
- ephb3b (eph receptor B3b)
- epha4l (eph receptor A4, like)
- ddr2l (discoidin domain receptor family, member 2, like)
- ros1 (c-ros oncogene 1 , receptor tyrosine kinase)
- erbb3a (erb-b2 receptor tyrosine kinase 3a)
- insra (insulin receptor a)
- erbb4a (erb-b2 receptor tyrosine kinase 4a)
- epha4b (eph receptor A4b)
- igf1rb (insulin like growth factor 1b receptor)
- ephb1 (EPH receptor B1)
- kitb (KIT proto-oncogene, receptor tyrosine kinase b)
- sh2b3 (SH2B adaptor protein 3)
- igf1ra (insulin like growth factor 1a receptor)
- ephb2a (eph receptor B2a)
- sh2b2 (SH2B adaptor protein 2)
- epha8 (eph receptor A8)
- ntrk2a (neurotrophic tyrosine kinase, receptor, type 2a)
- si:ch73-383l1.1 (si:ch73-383l1.1)
- epha3 (eph receptor A3)
- erbb3b (erb-b2 receptor tyrosine kinase 3b)
- ephb4a (eph receptor B4a)
- erbb4b (erb-b2 receptor tyrosine kinase 4b)
- epha7 (eph receptor A7)
- ephb4b (eph receptor B4b)
- flt4 (fms related receptor tyrosine kinase 4)
- irs2b (insulin receptor substrate 2b)
- ephb2b (eph receptor B2b)
- kita (KIT proto-oncogene, receptor tyrosine kinase a)
- epha6 (eph receptor A6)
- kif16ba (kinesin family member 16Ba)
- tradd (tnfrsf1a-associated via death domain)

Genes annotated directly: involved in, IBA (25):
blk, clnk, efs, epha4a, ephb3a, frk, fyna, fynb, hck, mertka, ngfa, ngfb, ntf3, ntf4, ptk6a, ryk, samd12, shc1, shc2, si:ch211-167j9.5, si:ch73-340m8.2, si:ch73-40a2.1, srms, tyro3, yes1

Genes annotated directly: involved in, IEA; IBA (21):
ephb6 ek1 ddr2a tek ntrk3a csf1rb pdgfra kdrl ddr2b alk ntrk1 pdgfrb kdr ntrk3b ltk epha2b mst1ra ddr1 ror2 csf1ra ntrk2b

Shown not to apply (1):
- ror1 (receptor tyrosine kinase-like orphan receptor 1): involved in, IBA

Further genes annotated to more specific terms (88):
abl1, abl2, akt1s1, akt3b, anks1b, artna, bcar3, btc, c2cd5, ccbe1, churc1, cnpy1, cpne3, efna2a, efna2b, efna3a, efna4, efna5a, efna5b, efnb2a, efnb3a, epgn, ext2, fgf16, fgf17,
fgf19, fgf1a, fgf3, fgf8a, fgf8b, fgfbp1a, fgfr1a, fgfr1b, fgfr2, fgfr3, fgfr4, frs2a, frs2b, frs3, garem1, gata3, gdf15, gdnfa, gdnfb, gigyf1a, gigyf2, gng2, grb10b, gsk3ba, gsk3bb,
hgfa, irs1, irs2a, irs4a, irs4b, jak1, jak3, nck1a, nck1b, nrg1, nrg3a, nrp1a, nrtn, pappaa, pdgfaa, pdgfbb, pdgfc, pik3r1, pik3r3a, pik3r3b, ptk2ba, rasa1a, rspo1, sack1a, si:ch211-284e13.4,
si:ch73-335l21.1, si:dkey-16j16.4, socs5b, src, stat3, stxbp4, sulf2a, sulf2b, tgfa, tyk2, vegfaa, zdhhc16a, zeb2a
